# Adrenergic signaling in cardiomyocytes

Organism: Homo sapiens
Source: miEAA, KEGG mature

microRNAs (1591):
hsa-miR-331-3p, hsa-miR-6085, hsa-miR-135a-3p, hsa-miR-4701-3p, hsa-miR-6516-5p, hsa-miR-137-3p, hsa-miR-1262, hsa-miR-3927-3p, hsa-miR-10a-5p, hsa-miR-6864-3p, hsa-miR-612, hsa-miR-3199, hsa-miR-328-5p, hsa-miR-3170, hsa-miR-297, hsa-miR-6857-5p, hsa-miR-3613-3p, hsa-miR-6740-3p, hsa-miR-5008-5p, hsa-miR-181b-5p, hsa-miR-6865-3p, hsa-miR-6851-5p, hsa-miR-218-5p, hsa-miR-378f, hsa-miR-6795-3p,
hsa-miR-4735-3p, hsa-miR-203a-3p, hsa-miR-640, hsa-miR-429, hsa-miR-520d-5p, hsa-miR-3646, hsa-miR-6833-3p, hsa-miR-143-5p, hsa-miR-4799-3p, hsa-miR-4695-5p, hsa-miR-1-3p, hsa-miR-7-2-3p, hsa-miR-4478, hsa-miR-30c-1-3p, hsa-miR-4422, hsa-miR-1302, hsa-miR-520a-5p, hsa-miR-92a-1-5p, hsa-miR-24-1-5p, hsa-miR-4639-5p, hsa-miR-4252, hsa-miR-149-3p, hsa-miR-4744, hsa-miR-505-3p, hsa-miR-499a-3p,
hsa-miR-146b-3p, hsa-miR-4731-5p, hsa-miR-664b-3p, hsa-miR-222-3p, hsa-miR-6867-3p, hsa-miR-3934-3p, hsa-miR-527, hsa-miR-6090, hsa-miR-98-5p, hsa-miR-1250-5p, hsa-miR-548u, hsa-miR-4725-5p, hsa-miR-7856-5p, hsa-miR-651-3p, hsa-miR-6845-3p, hsa-miR-4531, hsa-miR-208a-3p, hsa-miR-7845-5p, hsa-miR-24-3p, hsa-miR-6790-5p, hsa-miR-5571-5p, hsa-miR-3153, hsa-miR-4714-3p, hsa-miR-1261, hsa-miR-145-5p,
hsa-miR-4770, hsa-miR-2277-3p, hsa-miR-146a-3p, hsa-miR-4747-5p, hsa-miR-888-3p, hsa-miR-30b-3p, hsa-miR-6807-5p, hsa-miR-1207-5p, hsa-miR-6084, hsa-miR-320a-3p, hsa-miR-656-3p, hsa-miR-5011-5p, hsa-miR-6743-5p, hsa-miR-133b, hsa-miR-607, hsa-miR-3188, hsa-miR-466, hsa-miR-4517, hsa-miR-26b-3p, hsa-miR-1305, hsa-miR-5194, hsa-miR-940, hsa-miR-569, hsa-miR-6821-3p, hsa-miR-3913-5p,
hsa-miR-497-3p, hsa-miR-16-2-3p, hsa-miR-5186, hsa-miR-4330, hsa-miR-3652, hsa-miR-3663-5p, hsa-miR-582-3p, hsa-miR-6873-5p, hsa-miR-6838-5p, hsa-miR-208b-3p, hsa-miR-423-3p, hsa-miR-3675-3p, hsa-miR-623, hsa-miR-1908-5p, hsa-miR-8076, hsa-miR-6769b-3p, hsa-miR-4430, hsa-miR-4761-3p, hsa-miR-425-3p, hsa-miR-6774-5p, hsa-let-7f-2-3p, hsa-miR-550b-2-5p, hsa-miR-6736-3p, hsa-miR-3117-3p, hsa-miR-197-3p,
hsa-miR-4725-3p, hsa-miR-4428, hsa-miR-555, hsa-miR-6785-5p, hsa-miR-616-5p, hsa-miR-4423-3p, hsa-miR-219a-5p, hsa-miR-3119, hsa-miR-2682-5p, hsa-miR-4699-3p, hsa-miR-6869-5p, hsa-miR-5003-3p, hsa-miR-499b-3p, hsa-miR-132-3p, hsa-miR-4304, hsa-miR-6842-5p, hsa-miR-30c-5p, hsa-miR-584-5p, hsa-miR-378a-5p, hsa-miR-6799-5p, hsa-miR-7151-3p, hsa-miR-340-5p, hsa-miR-3617-5p, hsa-miR-3156-3p, hsa-miR-548e-3p,
hsa-miR-127-3p, hsa-miR-5580-3p, hsa-miR-2276-5p, hsa-miR-181a-5p, hsa-miR-342-3p, hsa-miR-3685, hsa-miR-520h, hsa-miR-4322, hsa-miR-675-5p, hsa-miR-6729-5p, hsa-miR-6500-3p, hsa-miR-6884-5p, hsa-miR-3918, hsa-miR-6843-3p, hsa-miR-657, hsa-miR-6864-5p, hsa-miR-4650-5p, hsa-miR-4711-5p, hsa-miR-542-5p, hsa-miR-6809-3p, hsa-miR-3672, hsa-miR-1307-3p, hsa-miR-382-5p, hsa-miR-4755-3p, hsa-miR-570-5p,
hsa-miR-6715b-3p, hsa-miR-548b-3p, hsa-miR-1269a, hsa-miR-21-5p, hsa-miR-124-3p, hsa-miR-526a-5p, hsa-miR-29b-2-5p, hsa-miR-2861, hsa-miR-2054, hsa-miR-4465, hsa-miR-4776-3p, hsa-miR-519b-3p, hsa-miR-6511a-5p, hsa-miR-7107-3p, hsa-miR-215-5p, hsa-miR-25-3p, hsa-miR-378e, hsa-miR-3973, hsa-miR-518c-5p, hsa-miR-6853-5p, hsa-let-7a-3p, hsa-miR-4284, hsa-miR-1293, hsa-miR-187-5p, hsa-miR-4325,
hsa-miR-125a-5p, hsa-miR-603, hsa-miR-219b-5p, hsa-miR-2116-3p, hsa-miR-4777-5p, hsa-miR-764, hsa-miR-448, hsa-miR-4691-5p, hsa-miR-211-3p, hsa-miR-19a-3p, hsa-miR-8052, hsa-miR-766-3p, hsa-miR-4438, hsa-miR-186-5p, hsa-miR-6847-3p, hsa-miR-4273, hsa-miR-4716-5p, hsa-miR-92a-2-5p, hsa-miR-589-3p, hsa-miR-6514-3p, hsa-miR-548ao-3p, hsa-miR-376b-5p, hsa-miR-4495, hsa-miR-27a-3p, hsa-miR-4287,
hsa-miR-6888-5p, hsa-miR-371a-5p, hsa-miR-3667-3p, hsa-miR-660-3p, hsa-miR-3127-5p, hsa-miR-1224-5p, hsa-miR-500b-3p, hsa-miR-6131, hsa-miR-19b-1-5p, hsa-miR-1185-5p, hsa-miR-671-5p, hsa-miR-155-3p, hsa-miR-490-5p, hsa-let-7e-5p, hsa-miR-3123, hsa-miR-6771-5p, hsa-miR-376c-5p, hsa-miR-365a-5p, hsa-miR-367-3p, hsa-miR-1269b, hsa-miR-548f-5p, hsa-miR-6129, hsa-miR-4511, hsa-miR-5187-5p, hsa-miR-3179,
hsa-miR-7109-5p, hsa-miR-1276, hsa-miR-3919, hsa-miR-485-3p, hsa-miR-513a-3p, hsa-miR-4280, hsa-miR-4766-5p, hsa-miR-1912-3p, hsa-miR-3611, hsa-miR-4447, hsa-miR-424-5p, hsa-miR-6881-3p, hsa-miR-6887-5p, hsa-miR-495-3p, hsa-miR-1297, hsa-miR-4505, hsa-miR-138-1-3p, hsa-miR-181b-3p, hsa-miR-6823-5p, hsa-miR-4793-5p, hsa-miR-361-5p, hsa-miR-7847-3p, hsa-miR-1825, hsa-miR-6766-3p, hsa-miR-8081,
hsa-miR-7106-3p, hsa-miR-183-5p, hsa-miR-6827-5p, hsa-miR-4716-3p, hsa-miR-6832-3p, hsa-miR-372-5p, hsa-miR-6516-3p, hsa-miR-5100, hsa-miR-369-3p, hsa-miR-410-3p, hsa-miR-99a-5p, hsa-miR-3679-3p, hsa-miR-579-3p, hsa-miR-5196-5p, hsa-miR-130b-5p, hsa-let-7b-3p, hsa-miR-7158-3p, hsa-miR-141-3p, hsa-miR-6499-5p, hsa-miR-1470, hsa-miR-4769-5p, hsa-miR-7159-3p, hsa-miR-323b-3p, hsa-miR-4736, hsa-miR-449c-5p,
hsa-miR-6879-5p, hsa-miR-4458, hsa-miR-365b-3p, hsa-miR-381-3p, hsa-miR-939-5p, hsa-miR-101-5p, hsa-miR-504-3p, hsa-miR-6782-3p, hsa-miR-4668-3p, hsa-miR-100-3p, hsa-miR-2909, hsa-miR-136-3p, hsa-miR-6736-5p, hsa-miR-7-5p, hsa-miR-128-3p, hsa-miR-4659b-5p, hsa-miR-503-5p, hsa-miR-4695-3p, hsa-miR-484, hsa-miR-507, hsa-miR-3614-3p, hsa-miR-31-5p, hsa-miR-206, hsa-miR-3065-3p, hsa-miR-454-5p,
hsa-miR-3191-5p, hsa-miR-643, hsa-miR-6509-5p, hsa-miR-6829-3p, hsa-miR-4722-3p, hsa-miR-155-5p, hsa-miR-4759, hsa-miR-891b, hsa-miR-4781-3p, hsa-miR-4305, hsa-miR-1251-3p, hsa-miR-134-3p, hsa-miR-5682, hsa-miR-4258, hsa-miR-4659a-3p, hsa-miR-3690, hsa-miR-6846-5p, hsa-miR-6072, hsa-miR-27b-3p, hsa-miR-5195-3p, hsa-miR-506-5p, hsa-miR-6778-5p, hsa-miR-5590-3p, hsa-miR-376a-5p, hsa-miR-4512,
hsa-miR-3615, hsa-miR-4768-3p, hsa-miR-3665, hsa-miR-122-5p, hsa-miR-6866-3p, hsa-miR-6893-3p, hsa-miR-302a-5p, hsa-miR-744-5p, hsa-miR-4774-3p, hsa-miR-4480, hsa-miR-520a-3p, hsa-miR-6073, hsa-miR-1290, hsa-miR-4783-5p, hsa-miR-125a-3p, hsa-miR-760, hsa-miR-22-3p, hsa-miR-335-5p, hsa-miR-7111-3p, hsa-miR-2052, hsa-miR-24-2-5p, hsa-miR-98-3p, hsa-miR-6753-5p, hsa-miR-3150a-3p, hsa-miR-4251,
hsa-miR-6780b-3p, hsa-miR-5706, hsa-miR-6079, hsa-miR-3152-3p, hsa-miR-376c-3p, hsa-miR-184, hsa-miR-1266-5p, hsa-miR-7973, hsa-miR-101-3p, hsa-miR-1184, hsa-miR-3675-5p, hsa-miR-210-5p, hsa-miR-613, hsa-miR-4692, hsa-miR-7161-5p, hsa-miR-551b-5p, hsa-miR-4668-5p, hsa-miR-3976, hsa-miR-512-5p, hsa-miR-6846-3p, hsa-miR-5589-5p, hsa-miR-6811-3p, hsa-miR-518d-5p, hsa-miR-548t-3p, hsa-miR-4662a-3p,
hsa-miR-4752, hsa-miR-4282, hsa-miR-4781-5p, hsa-miR-4778-5p, hsa-miR-329-5p, hsa-miR-6879-3p, hsa-miR-3162-5p, hsa-miR-376b-3p, hsa-miR-4778-3p, hsa-miR-548aq-3p, hsa-miR-365b-5p, hsa-miR-6510-5p, hsa-miR-4747-3p, hsa-miR-4697-5p, hsa-miR-6825-3p, hsa-miR-6867-5p, hsa-miR-652-3p, hsa-miR-3134, hsa-miR-3925-5p, hsa-miR-6868-5p, hsa-miR-143-3p, hsa-miR-193b-5p, hsa-miR-216b-5p, hsa-miR-875-3p, hsa-miR-3689e,
hsa-miR-6855-5p, hsa-miR-873-5p, hsa-miR-4699-5p, hsa-miR-496, hsa-miR-4421, hsa-miR-6818-5p, hsa-miR-548ag, hsa-miR-3622a-5p, hsa-miR-3689b-5p, hsa-miR-944, hsa-miR-27b-5p, hsa-miR-338-3p, hsa-miR-4312, hsa-miR-30d-5p, hsa-miR-576-3p, hsa-miR-323a-3p, hsa-miR-320d, hsa-miR-510-3p, hsa-miR-432-3p, hsa-miR-4311, hsa-miR-1827, hsa-miR-5000-5p, hsa-miR-127-5p, hsa-miR-4538, hsa-miR-1915-3p,
hsa-miR-941, hsa-miR-203a-5p, hsa-miR-6773-3p, hsa-miR-8061, hsa-miR-6780a-5p, hsa-miR-761, hsa-miR-4663, hsa-miR-1200, hsa-miR-139-5p, hsa-miR-548m, hsa-miR-30a-5p, hsa-miR-370-3p, hsa-miR-29a-3p, hsa-miR-632, hsa-miR-4510, hsa-miR-520e-3p, hsa-miR-34b-3p, hsa-miR-3140-5p, hsa-miR-1298-3p, hsa-miR-4731-3p, hsa-miR-5585-3p, hsa-miR-5089-5p, hsa-miR-1185-2-3p, hsa-miR-1914-5p, hsa-miR-199b-5p,
hsa-miR-320b, hsa-miR-599, hsa-miR-6499-3p, hsa-miR-7157-5p, hsa-miR-100-5p, hsa-miR-6822-3p, hsa-let-7a-2-3p, hsa-miR-4799-5p, hsa-miR-190b-5p, hsa-miR-3120-5p, hsa-let-7f-5p, hsa-miR-4709-3p, hsa-miR-3938, hsa-miR-653-5p, hsa-miR-520c-5p, hsa-miR-4265, hsa-miR-1288-5p, hsa-miR-3177-3p, hsa-miR-452-3p, hsa-miR-493-3p, hsa-miR-6826-3p, hsa-miR-516b-5p, hsa-miR-6880-5p, hsa-miR-3691-3p, hsa-miR-526b-3p,
hsa-miR-382-3p, hsa-miR-6513-3p, hsa-miR-4649-5p, hsa-miR-3192-5p, hsa-miR-4665-3p, hsa-miR-4688, hsa-miR-6813-5p, hsa-miR-378c, hsa-miR-4539, hsa-miR-4697-3p, hsa-miR-5589-3p, hsa-miR-541-3p, hsa-miR-874-5p, hsa-miR-412-3p, hsa-miR-8085, hsa-miR-4448, hsa-miR-4685-3p, hsa-miR-106a-5p, hsa-miR-762, hsa-miR-8082, hsa-miR-1185-1-3p, hsa-miR-6755-5p, hsa-miR-3664-3p, hsa-miR-548aj-3p, hsa-miR-15b-5p,
hsa-miR-214-5p, hsa-miR-5685, hsa-miR-3175, hsa-miR-27a-5p, hsa-miR-1911-5p, hsa-miR-4437, hsa-miR-3977, hsa-miR-4703-3p, hsa-miR-887-5p, hsa-miR-3178, hsa-miR-6787-5p, hsa-miR-548av-3p, hsa-miR-548x-3p, hsa-miR-3619-5p, hsa-miR-4433a-3p, hsa-miR-550a-3p, hsa-miR-4483, hsa-miR-3121-3p, hsa-miR-2053, hsa-miR-3190-3p, hsa-miR-4642, hsa-miR-510-5p, hsa-miR-9-5p, hsa-miR-4789-5p, hsa-miR-1233-3p,
hsa-miR-29c-3p, hsa-miR-7109-3p, hsa-miR-4649-3p, hsa-miR-144-3p, hsa-miR-942-5p, hsa-miR-4743-3p, hsa-miR-345-3p, hsa-miR-655-3p, hsa-miR-6745, hsa-miR-4254, hsa-miR-199a-5p, hsa-miR-5579-3p, hsa-miR-582-5p, hsa-miR-6868-3p, hsa-miR-4300, hsa-miR-625-5p, hsa-miR-6769b-5p, hsa-miR-5584-5p, hsa-miR-6758-5p, hsa-miR-4519, hsa-miR-5572, hsa-miR-30e-5p, hsa-miR-1914-3p, hsa-miR-1255a, hsa-miR-1255b-5p,
hsa-miR-6772-5p, hsa-miR-6821-5p, hsa-miR-548az-5p, hsa-miR-593-5p, hsa-miR-608, hsa-miR-6822-5p, hsa-miR-6071, hsa-miR-3911, hsa-miR-3126-5p, hsa-miR-4520-3p, hsa-miR-3960, hsa-miR-8485, hsa-miR-519c-5p, hsa-miR-553, hsa-miR-5007-3p, hsa-miR-18b-3p, hsa-miR-570-3p, hsa-miR-4753-3p, hsa-miR-943, hsa-miR-8058, hsa-miR-1226-5p, hsa-miR-6894-5p, hsa-miR-6794-3p, hsa-miR-3682-3p, hsa-miR-7106-5p,
hsa-miR-7156-3p, hsa-miR-2278, hsa-miR-4471, hsa-miR-6848-3p, hsa-miR-3606-3p, hsa-miR-6875-3p, hsa-miR-3689f, hsa-miR-4654, hsa-miR-4741, hsa-miR-4666a-3p, hsa-miR-1324, hsa-miR-4433b-5p, hsa-miR-562, hsa-miR-4472, hsa-miR-1909-3p, hsa-miR-8083, hsa-miR-1279, hsa-miR-1272, hsa-miR-2117, hsa-miR-182-5p, hsa-miR-4528, hsa-miR-8057, hsa-miR-6779-3p, hsa-miR-153-3p, hsa-miR-3122,
hsa-miR-6766-5p, hsa-miR-425-5p, hsa-miR-1250-3p, hsa-miR-301a-3p, hsa-miR-8059, hsa-miR-3688-3p, hsa-miR-4693-3p, hsa-miR-3157-5p, hsa-miR-5089-3p, hsa-miR-4684-3p, hsa-miR-302b-5p, hsa-miR-4717-3p, hsa-miR-6506-5p, hsa-miR-302f, hsa-miR-6891-5p, hsa-miR-4689, hsa-miR-376a-3p, hsa-miR-6808-3p, hsa-miR-3605-5p, hsa-miR-500a-5p, hsa-miR-6831-5p, hsa-miR-3130-3p, hsa-miR-6848-5p, hsa-miR-204-3p, hsa-miR-3681-3p,
hsa-miR-4760-3p, hsa-miR-1205, hsa-miR-7111-5p, hsa-miR-185-5p, hsa-miR-4710, hsa-miR-6731-5p, hsa-miR-6890-3p, hsa-miR-636, hsa-miR-4486, hsa-miR-3659, hsa-miR-4720-5p, hsa-miR-208a-5p, hsa-miR-7705, hsa-miR-4665-5p, hsa-miR-568, hsa-miR-449b-3p, hsa-miR-3183, hsa-miR-1910-3p, hsa-miR-196b-5p, hsa-miR-4530, hsa-miR-107, hsa-miR-193a-3p, hsa-miR-1237-5p, hsa-miR-6873-3p, hsa-miR-6130,
hsa-miR-548ah-5p, hsa-miR-4508, hsa-miR-6890-5p, hsa-miR-4314, hsa-miR-218-2-3p, hsa-miR-7843-3p, hsa-miR-6860, hsa-miR-6871-3p, hsa-miR-5586-3p, hsa-miR-378a-3p, hsa-miR-4756-3p, hsa-miR-433-3p, hsa-miR-6791-5p, hsa-miR-4632-5p, hsa-miR-181c-3p, hsa-miR-5591-5p, hsa-miR-4484, hsa-miR-1301-3p, hsa-miR-3157-3p, hsa-miR-548g-5p, hsa-miR-346, hsa-miR-4516, hsa-miR-4678, hsa-miR-371b-3p, hsa-miR-8069,
hsa-miR-4648, hsa-miR-324-3p, hsa-miR-3180-3p, hsa-miR-548g-3p, hsa-miR-3622a-3p, hsa-miR-95-5p, hsa-miR-758-5p, hsa-miR-6780b-5p, hsa-miR-519c-3p, hsa-miR-4796-3p, hsa-miR-514b-5p, hsa-miR-4728-5p, hsa-miR-583, hsa-miR-1322, hsa-miR-6512-3p, hsa-miR-2355-3p, hsa-miR-4274, hsa-miR-4646-3p, hsa-miR-6726-5p, hsa-let-7g-5p, hsa-miR-1304-5p, hsa-miR-4286, hsa-miR-3151-5p, hsa-miR-4524a-5p, hsa-miR-4290,
hsa-miR-3148, hsa-miR-6779-5p, hsa-miR-197-5p, hsa-miR-1288-3p, hsa-miR-200a-3p, hsa-miR-6836-5p, hsa-miR-3185, hsa-miR-552-5p, hsa-miR-454-3p, hsa-miR-15a-3p, hsa-miR-4433b-3p, hsa-miR-6885-3p, hsa-miR-6764-3p, hsa-miR-6810-3p, hsa-miR-6752-5p, hsa-miR-4722-5p, hsa-miR-4768-5p, hsa-miR-224-5p, hsa-miR-4324, hsa-miR-302d-5p, hsa-miR-4497, hsa-miR-625-3p, hsa-miR-205-3p, hsa-miR-302e, hsa-miR-7853-5p,
hsa-miR-105-5p, hsa-miR-6515-5p, hsa-miR-1225-3p, hsa-miR-6133, hsa-miR-5193, hsa-miR-6750-5p, hsa-miR-1208, hsa-miR-4643, hsa-miR-5195-5p, hsa-miR-6792-3p, hsa-miR-205-5p, hsa-miR-4319, hsa-miR-4680-3p, hsa-miR-501-3p, hsa-miR-185-3p, hsa-miR-4703-5p, hsa-miR-4757-3p, hsa-miR-142-3p, hsa-miR-3941, hsa-miR-6776-5p, hsa-miR-1227-3p, hsa-miR-3614-5p, hsa-miR-3120-3p, hsa-miR-378b, hsa-miR-409-3p,
hsa-miR-7160-5p, hsa-miR-378j, hsa-miR-520g-5p, hsa-miR-4423-5p, hsa-miR-4533, hsa-miR-5698, hsa-miR-548at-3p, hsa-miR-4271, hsa-miR-501-5p, hsa-miR-4283, hsa-miR-548v, hsa-miR-4687-5p, hsa-miR-33a-3p, hsa-miR-6769a-5p, hsa-miR-523-5p, hsa-miR-3142, hsa-miR-548aw, hsa-miR-588, hsa-miR-511-3p, hsa-miR-548l, hsa-miR-221-5p, hsa-miR-3126-3p, hsa-miR-4795-5p, hsa-miR-1343-5p, hsa-miR-3671,
hsa-miR-34a-5p, hsa-miR-3173-3p, hsa-miR-6831-3p, hsa-miR-1237-3p, hsa-miR-29c-5p, hsa-miR-6727-3p, hsa-miR-8071, hsa-miR-18a-3p, hsa-miR-6888-3p, hsa-miR-676-3p, hsa-miR-663a, hsa-miR-1911-3p, hsa-miR-1976, hsa-miR-4714-5p, hsa-miR-2355-5p, hsa-miR-4659a-5p, hsa-miR-6834-5p, hsa-miR-522-3p, hsa-miR-4728-3p, hsa-miR-18b-5p, hsa-miR-373-3p, hsa-miR-1268b, hsa-miR-7855-5p, hsa-miR-188-5p, hsa-miR-374b-5p,
hsa-miR-363-3p, hsa-miR-302a-3p, hsa-miR-1247-3p, hsa-miR-586, hsa-miR-3689a-5p, hsa-miR-2110, hsa-miR-6786-3p, hsa-miR-16-5p, hsa-miR-4732-3p, hsa-miR-3689c, hsa-miR-6777-3p, hsa-miR-5787, hsa-miR-384, hsa-miR-4761-5p, hsa-miR-323a-5p, hsa-miR-6870-5p, hsa-miR-519d-5p, hsa-miR-487a-3p, hsa-miR-200c-5p, hsa-miR-6838-3p, hsa-miR-4733-5p, hsa-miR-26a-1-3p, hsa-miR-3136-5p, hsa-miR-513a-5p, hsa-miR-16-1-3p,
hsa-miR-6841-3p, hsa-miR-593-3p, hsa-miR-302c-3p, hsa-miR-3934-5p, hsa-miR-6756-5p, hsa-miR-7854-3p, hsa-miR-4724-5p, hsa-miR-4644, hsa-miR-192-5p, hsa-miR-3689b-3p, hsa-miR-545-3p, hsa-miR-4261, hsa-miR-1260a, hsa-miR-4298, hsa-miR-4683, hsa-miR-3161, hsa-miR-4272, hsa-miR-3202, hsa-miR-6760-5p, hsa-miR-4779, hsa-miR-4679, hsa-miR-4446-5p, hsa-miR-147a, hsa-miR-8068, hsa-miR-1283,
hsa-miR-5696, hsa-miR-3152-5p, hsa-miR-3662, hsa-miR-1228-3p, hsa-miR-658, hsa-miR-130a-5p, hsa-miR-6806-5p, hsa-miR-1260b, hsa-miR-6513-5p, hsa-miR-330-5p, hsa-miR-3155b, hsa-miR-204-5p, hsa-miR-485-5p, hsa-miR-208b-5p, hsa-miR-5695, hsa-miR-130a-3p, hsa-miR-6849-3p, hsa-miR-4671-3p, hsa-miR-146b-5p, hsa-miR-718, hsa-miR-548aa, hsa-miR-7108-3p, hsa-miR-574-5p, hsa-miR-3937, hsa-miR-365a-3p,
hsa-miR-3180, hsa-miR-3189-3p, hsa-miR-6801-5p, hsa-miR-6721-5p, hsa-miR-380-3p, hsa-miR-6763-5p, hsa-miR-6124, hsa-miR-4638-3p, hsa-miR-6761-3p, hsa-miR-4713-5p, hsa-miR-141-5p, hsa-miR-3196, hsa-miR-512-3p, hsa-miR-4452, hsa-miR-4328, hsa-miR-4450, hsa-miR-6501-5p, hsa-miR-4263, hsa-miR-23c, hsa-miR-9500, hsa-miR-19a-5p, hsa-miR-4732-5p, hsa-let-7d-5p, hsa-miR-3916, hsa-miR-767-3p,
hsa-miR-378d, hsa-miR-3680-3p, hsa-miR-6808-5p, hsa-miR-6856-5p, hsa-miR-642a-5p, hsa-miR-181d-5p, hsa-miR-515-5p, hsa-miR-497-5p, hsa-miR-4999-5p, hsa-miR-4646-5p, hsa-miR-2114-5p, hsa-miR-4488, hsa-miR-708-3p, hsa-miR-647, hsa-miR-3145-5p, hsa-miR-520g-3p, hsa-miR-4749-3p, hsa-miR-5197-3p, hsa-miR-532-3p, hsa-miR-6503-3p, hsa-miR-519d-3p, hsa-let-7g-3p, hsa-miR-5684, hsa-miR-6859-5p, hsa-miR-7110-5p,
hsa-miR-5047, hsa-miR-199a-3p, hsa-miR-488-3p, hsa-miR-5693, hsa-miR-423-5p, hsa-miR-8064, hsa-miR-6729-3p, hsa-miR-3943, hsa-miR-504-5p, hsa-miR-4514, hsa-miR-3160-3p, hsa-miR-221-3p, hsa-miR-3184-5p, hsa-miR-19b-3p, hsa-miR-1273h-5p, hsa-miR-133a-3p, hsa-miR-6732-3p, hsa-miR-539-3p, hsa-miR-1197, hsa-miR-633, hsa-miR-4425, hsa-miR-4782-5p, hsa-miR-6859-3p, hsa-miR-708-5p, hsa-miR-759,
hsa-miR-154-3p, hsa-miR-6752-3p, hsa-miR-3155a, hsa-miR-30c-2-3p, hsa-miR-4466, hsa-miR-6128, hsa-miR-6788-5p, hsa-miR-4672, hsa-miR-212-5p, hsa-miR-7110-3p, hsa-miR-5006-3p, hsa-miR-4675, hsa-miR-3678-5p, hsa-miR-6842-3p, hsa-miR-93-5p, hsa-miR-548an, hsa-miR-96-3p, hsa-miR-654-5p, hsa-miR-4500, hsa-miR-302b-3p, hsa-miR-30b-5p, hsa-miR-513b-5p, hsa-miR-7154-3p, hsa-miR-6132, hsa-miR-3664-5p,
hsa-miR-3660, hsa-miR-29b-3p, hsa-miR-122b-3p, hsa-miR-619-3p, hsa-miR-4540, hsa-miR-6735-5p, hsa-miR-374c-5p, hsa-miR-3138, hsa-miR-6852-3p, hsa-miR-4789-3p, hsa-miR-3201, hsa-miR-4696, hsa-miR-196a-5p, hsa-miR-5190, hsa-miR-637, hsa-miR-6794-5p, hsa-miR-186-3p, hsa-miR-3163, hsa-miR-1296-5p, hsa-miR-889-3p, hsa-miR-3129-5p, hsa-miR-8079, hsa-miR-548az-3p, hsa-miR-4270, hsa-miR-4704-5p,
hsa-miR-4708-5p, hsa-miR-196a-3p, hsa-miR-4477b, hsa-miR-20b-5p, hsa-miR-375-3p, hsa-miR-6715a-3p, hsa-miR-4691-3p, hsa-miR-3609, hsa-miR-1321, hsa-miR-6804-5p, hsa-miR-6734-5p, hsa-miR-6760-3p, hsa-miR-519a-3p, hsa-miR-374a-3p, hsa-miR-4420, hsa-miR-7107-5p, hsa-miR-1236-3p, hsa-miR-6835-5p, hsa-miR-587, hsa-miR-3182, hsa-miR-6734-3p, hsa-miR-935, hsa-miR-580-5p, hsa-miR-4762-5p, hsa-miR-4706,
hsa-miR-136-5p, hsa-miR-1248, hsa-miR-3927-5p, hsa-miR-20b-3p, hsa-miR-518f-5p, hsa-miR-3186-5p, hsa-miR-3167, hsa-miR-1224-3p, hsa-miR-6858-5p, hsa-miR-4775, hsa-miR-4723-5p, hsa-miR-654-3p, hsa-miR-4701-5p, hsa-miR-450a-1-3p, hsa-miR-1303, hsa-miR-4632-3p, hsa-miR-373-5p, hsa-miR-549a-3p, hsa-miR-200c-3p, hsa-miR-130b-3p, hsa-miR-6769a-3p, hsa-miR-18a-5p, hsa-miR-7156-5p, hsa-miR-4515, hsa-miR-6792-5p,
hsa-miR-1-5p, hsa-miR-3160-5p, hsa-miR-539-5p, hsa-miR-576-5p, hsa-miR-216a-3p, hsa-miR-874-3p, hsa-miR-6739-5p, hsa-miR-4639-3p, hsa-miR-26b-5p, hsa-let-7b-5p, hsa-miR-339-5p, hsa-miR-1233-5p, hsa-miR-4802-3p, hsa-miR-5010-5p, hsa-miR-92b-3p, hsa-miR-6885-5p, hsa-miR-6077, hsa-miR-668-3p, hsa-miR-6768-5p, hsa-miR-4656, hsa-miR-5583-3p, hsa-miR-28-5p, hsa-miR-585-5p, hsa-miR-922, hsa-miR-548n,
hsa-miR-6730-5p, hsa-miR-3125, hsa-miR-4310, hsa-miR-4492, hsa-miR-4670-3p, hsa-miR-513c-3p, hsa-miR-4453, hsa-miR-876-3p, hsa-miR-4766-3p, hsa-miR-5683, hsa-miR-502-5p, hsa-miR-4784, hsa-miR-3135b, hsa-miR-6891-3p, hsa-miR-135a-5p, hsa-miR-892a, hsa-miR-7843-5p, hsa-miR-524-5p, hsa-miR-6081, hsa-miR-548x-5p, hsa-miR-5590-5p, hsa-miR-1468-3p, hsa-miR-4524b-3p, hsa-miR-3910, hsa-miR-195-3p,
hsa-miR-6127, hsa-miR-629-3p, hsa-miR-3686, hsa-miR-5088-5p, hsa-miR-34a-3p, hsa-miR-6754-5p, hsa-miR-148b-3p, hsa-miR-6887-3p, hsa-miR-17-3p, hsa-miR-10b-5p, hsa-miR-4537, hsa-miR-5586-5p, hsa-miR-6789-3p, hsa-miR-3124-3p, hsa-miR-216a-5p, hsa-miR-3147, hsa-miR-890, hsa-miR-4526, hsa-miR-4301, hsa-miR-548aj-5p, hsa-miR-138-5p, hsa-miR-150-5p, hsa-miR-4690-3p, hsa-miR-422a, hsa-miR-6768-3p,
hsa-miR-7-1-3p, hsa-miR-548ar-3p, hsa-miR-103a-3p, hsa-miR-3666, hsa-miR-2114-3p, hsa-miR-363-5p, hsa-miR-578, hsa-miR-92a-3p, hsa-miR-4780, hsa-miR-513c-5p, hsa-miR-3944-5p, hsa-miR-4534, hsa-miR-3150b-3p, hsa-miR-6753-3p, hsa-miR-329-3p, hsa-miR-646, hsa-miR-3616-3p, hsa-miR-592, hsa-miR-548ah-3p, hsa-miR-6791-3p, hsa-miR-6882-5p, hsa-miR-670-5p, hsa-miR-5088-3p, hsa-miR-1183, hsa-miR-3922-5p,
hsa-miR-520f-3p, hsa-miR-4296, hsa-miR-3689a-3p, hsa-miR-4529-3p, hsa-miR-377-5p, hsa-miR-3133, hsa-miR-526b-5p, hsa-miR-6884-3p, hsa-miR-372-3p, hsa-miR-615-3p, hsa-miR-455-3p, hsa-miR-9-3p, hsa-miR-488-5p, hsa-miR-766-5p, hsa-miR-483-3p, hsa-miR-4660, hsa-miR-4735-5p, hsa-miR-431-5p, hsa-miR-450b-5p, hsa-miR-585-3p, hsa-miR-4667-3p, hsa-miR-6798-5p, hsa-miR-5009-5p, hsa-miR-1193, hsa-miR-4651,
hsa-miR-6805-5p, hsa-miR-1268a, hsa-miR-6836-3p, hsa-miR-432-5p, hsa-miR-2682-3p, hsa-miR-6746-5p, hsa-miR-5192, hsa-miR-5582-5p, hsa-miR-630, hsa-miR-1245b-5p, hsa-miR-212-3p, hsa-miR-1299, hsa-miR-6894-3p, hsa-miR-6833-5p, hsa-miR-4717-5p, hsa-miR-548e-5p, hsa-miR-4661-3p, hsa-miR-641, hsa-miR-23a-3p, hsa-miR-6088, hsa-miR-193b-3p, hsa-miR-3169, hsa-miR-1246, hsa-miR-670-3p, hsa-miR-367-5p,
hsa-miR-6889-5p, hsa-miR-371b-5p, hsa-miR-548as-3p, hsa-miR-4742-3p, hsa-miR-7114-5p, hsa-miR-544b, hsa-miR-4524b-5p, hsa-miR-1275, hsa-miR-4719, hsa-miR-142-5p, hsa-miR-6878-5p, hsa-miR-299-5p, hsa-let-7c-3p, hsa-miR-378g, hsa-miR-6832-5p, hsa-miR-605-3p, hsa-miR-6509-3p, hsa-miR-6781-3p, hsa-miR-3064-3p, hsa-miR-4436b-5p, hsa-miR-1253, hsa-miR-4791, hsa-miR-519b-5p, hsa-miR-7977, hsa-miR-1249-5p,
hsa-miR-548ap-3p, hsa-miR-6783-5p, hsa-miR-3692-3p, hsa-miR-33b-5p, hsa-miR-4299, hsa-miR-6765-5p, hsa-miR-5581-5p, hsa-miR-223-5p, hsa-miR-296-3p, hsa-miR-6770-5p, hsa-miR-125b-5p, hsa-miR-148a-3p, hsa-miR-6740-5p, hsa-miR-21-3p, hsa-miR-644a, hsa-miR-216b-3p, hsa-miR-19b-2-5p, hsa-miR-378i, hsa-miR-8077, hsa-miR-4436b-3p, hsa-miR-6818-3p, hsa-miR-2467-3p, hsa-let-7i-5p, hsa-miR-548ay-3p, hsa-miR-6816-5p,
hsa-miR-3164, hsa-miR-4454, hsa-miR-6801-3p, hsa-miR-1252-3p, hsa-miR-4295, hsa-miR-557, hsa-miR-6854-5p, hsa-miR-149-5p, hsa-miR-129-5p, hsa-miR-598-3p, hsa-miR-411-3p, hsa-miR-4746-3p, hsa-miR-421, hsa-miR-449a, hsa-miR-154-5p, hsa-miR-6134, hsa-miR-3174, hsa-miR-4318, hsa-miR-4279, hsa-miR-188-3p, hsa-miR-494-3p, hsa-miR-6074, hsa-miR-513b-3p, hsa-miR-99b-5p, hsa-miR-4439,
hsa-miR-4711-3p, hsa-miR-548j-3p, hsa-miR-4723-3p, hsa-miR-648, hsa-miR-93-3p, hsa-miR-5688, hsa-miR-1972, hsa-miR-340-3p, hsa-miR-92b-5p, hsa-miR-483-5p, hsa-miR-676-5p, hsa-miR-6759-3p, hsa-miR-378h, hsa-miR-876-5p, hsa-miR-518a-5p, hsa-miR-5003-5p, hsa-miR-6847-5p, hsa-miR-199b-3p, hsa-miR-34b-5p, hsa-let-7f-1-3p, hsa-miR-4733-3p, hsa-miR-6814-5p, hsa-miR-6733-5p, hsa-miR-383-3p, hsa-miR-5582-3p,
hsa-miR-542-3p, hsa-miR-4739, hsa-miR-4753-5p, hsa-miR-4441, hsa-miR-151b, hsa-miR-214-3p, hsa-miR-4715-3p, hsa-miR-3190-5p, hsa-miR-8087, hsa-miR-203b-3p, hsa-miR-1281, hsa-miR-383-5p, hsa-miR-6810-5p, hsa-miR-4527, hsa-miR-525-5p, hsa-miR-5004-5p, hsa-miR-4503, hsa-miR-767-5p, hsa-miR-575, hsa-miR-215-3p, hsa-miR-4487, hsa-miR-567, hsa-miR-564, hsa-miR-3679-5p, hsa-miR-4638-5p,
hsa-miR-181a-2-3p, hsa-miR-335-3p, hsa-miR-31-3p, hsa-miR-548ba, hsa-miR-6839-5p, hsa-miR-29b-1-5p, hsa-miR-5010-3p, hsa-miR-181c-5p, hsa-miR-148a-5p, hsa-miR-769-5p, hsa-miR-374c-3p, hsa-miR-1226-3p, hsa-miR-520b-3p, hsa-miR-30e-3p, hsa-miR-4288, hsa-miR-505-5p, hsa-miR-514a-5p, hsa-miR-1244, hsa-miR-8073, hsa-miR-96-5p, hsa-miR-5703, hsa-miR-4496, hsa-miR-6722-3p, hsa-miR-326, hsa-miR-4635,
hsa-miR-8072, hsa-miR-5588-3p, hsa-miR-302d-3p, hsa-miR-3154, hsa-miR-1295b-5p, hsa-miR-3132, hsa-miR-548ai, hsa-miR-548a-3p, hsa-miR-26a-5p, hsa-miR-8075, hsa-miR-4253, hsa-miR-3137, hsa-miR-4489, hsa-miR-190a-3p, hsa-miR-4257, hsa-miR-3926, hsa-miR-2113, hsa-miR-1265, hsa-miR-301b-3p, hsa-miR-3942-5p, hsa-miR-5690, hsa-miR-331-5p, hsa-miR-4518, hsa-miR-6747-3p, hsa-miR-4306,
hsa-miR-411-5p, hsa-miR-4297, hsa-miR-6883-5p, hsa-miR-6886-3p, hsa-miR-4262, hsa-miR-6738-5p, hsa-miR-6758-3p, hsa-miR-520d-3p, hsa-miR-519a-5p, hsa-miR-4509, hsa-miR-634, hsa-miR-5689, hsa-miR-17-5p, hsa-miR-4684-5p, hsa-miR-493-5p, hsa-miR-210-3p, hsa-miR-3682-5p, hsa-miR-8080, hsa-miR-6828-3p, hsa-miR-5681a, hsa-let-7c-5p, hsa-miR-6083, hsa-miR-6757-3p, hsa-miR-5189-5p, hsa-miR-5699-5p,
hsa-miR-106a-3p, hsa-miR-6503-5p, hsa-miR-3650, hsa-miR-548c-3p, hsa-miR-4435, hsa-miR-498-5p, hsa-miR-6790-3p, hsa-miR-6861-5p, hsa-miR-3158-5p, hsa-miR-7112-3p, hsa-miR-3929, hsa-miR-5087, hsa-miR-195-5p, hsa-miR-4707-3p, hsa-miR-4498, hsa-miR-3171, hsa-miR-665, hsa-miR-15a-5p, hsa-miR-371a-3p, hsa-miR-4434, hsa-miR-4755-5p, hsa-miR-6824-3p, hsa-miR-3936, hsa-miR-486-3p, hsa-miR-6883-3p,
hsa-miR-4451, hsa-miR-5697, hsa-miR-6835-3p, hsa-miR-302c-5p, hsa-miR-106b-5p, hsa-miR-6828-5p, hsa-miR-298, hsa-miR-20a-5p, hsa-miR-548f-3p, hsa-miR-522-5p, hsa-miR-7851-3p, hsa-miR-3622b-5p, hsa-miR-6505-5p, hsa-miR-4694-3p, hsa-miR-920, hsa-miR-6720-5p, hsa-miR-320c, hsa-miR-4482-3p, hsa-miR-548am-3p, hsa-miR-6785-3p, hsa-miR-6778-3p, hsa-miR-6809-5p, hsa-miR-5700, hsa-miR-23b-3p, hsa-miR-6797-5p,
hsa-miR-518e-5p, hsa-miR-5699-3p, hsa-miR-3658, hsa-miR-556-5p, hsa-miR-4760-5p, hsa-miR-877-3p, hsa-miR-6817-3p, hsa-miR-224-3p, hsa-miR-300, hsa-miR-6732-5p, hsa-miR-4712-3p, hsa-miR-4524a-3p, hsa-miR-8055, hsa-miR-374a-5p, hsa-miR-1178-3p, hsa-miR-5196-3p, hsa-miR-145-3p, hsa-miR-6803-3p, hsa-miR-573, hsa-miR-1238-3p, hsa-miR-1277-5p, hsa-miR-4525, hsa-miR-361-3p, hsa-miR-4469, hsa-miR-34c-5p,
hsa-miR-548p, hsa-miR-4756-5p, hsa-miR-590-3p, hsa-miR-4260, hsa-miR-590-5p, hsa-miR-6777-5p, hsa-miR-502-3p, hsa-miR-153-5p, hsa-miR-126-3p, hsa-miR-519e-5p, hsa-miR-3924, hsa-miR-548au-3p, hsa-miR-200b-3p, hsa-miR-595, hsa-miR-3187-5p, hsa-miR-744-3p, hsa-miR-3187-3p, hsa-miR-6749-3p, hsa-miR-1284, hsa-miR-362-3p, hsa-miR-32-5p, hsa-miR-4432, hsa-miR-379-3p, hsa-miR-181b-2-3p, hsa-miR-1245a,
hsa-miR-6820-3p, hsa-miR-6895-3p, hsa-miR-765, hsa-miR-548ae-3p, hsa-miR-597-5p, hsa-miR-6728-5p, hsa-miR-4433a-5p, hsa-miR-4749-5p, hsa-miR-4680-5p, hsa-miR-3909, hsa-miR-548t-5p, hsa-miR-3689d, hsa-miR-1267, hsa-miR-3135a, hsa-miR-151a-5p, hsa-miR-495-5p, hsa-miR-451a, hsa-miR-1179, hsa-miR-192-3p, hsa-miR-6741-3p, hsa-miR-6504-3p, hsa-miR-3616-5p, hsa-miR-3691-5p, hsa-miR-25-5p, hsa-miR-7113-3p,
hsa-miR-8056, hsa-miR-409-5p, hsa-miR-1285-3p, hsa-miR-938, hsa-miR-4307, hsa-miR-7515, hsa-miR-877-5p, hsa-miR-6892-3p, hsa-miR-4294, hsa-miR-4763-3p, hsa-miR-5588-5p, hsa-miR-548s, hsa-miR-6875-5p, hsa-miR-6862-5p, hsa-miR-619-5p, hsa-miR-1295a, hsa-miR-223-3p, hsa-miR-5001-5p, hsa-miR-6825-5p, hsa-miR-6086, hsa-let-7a-5p, hsa-miR-627-3p, hsa-miR-3622b-3p, hsa-miR-4652-3p, hsa-miR-4801,
hsa-miR-6893-5p, hsa-miR-190a-5p, hsa-miR-4773, hsa-miR-6795-5p, hsa-miR-4786-3p, hsa-miR-1234-3p, hsa-miR-3978, hsa-miR-211-5p, hsa-miR-4676-5p, hsa-miR-520c-3p, hsa-miR-4729, hsa-miR-4659b-3p, hsa-miR-135b-5p, hsa-miR-1915-5p, hsa-miR-664a-3p, hsa-miR-450a-2-3p
